sitedirected
Homo sapiens, Harmonizome dataset GeneRIF Biological Term Annotations

Set type: biological term
Association: gene-biological term associations from literature-supported statements describing functions of genes
Measurement: association by literature curation

Genes (119):
HNF4A, BACE1, RELA, PHYH, SLC29A2, CRP, KIR2DS4, NFE2L2, CRYBA1, GHSR, MAK, HBEGF, POLB, LDLR, CD59, CHRNA7, MCCC1, PNLIP, FN1, IL24, SUMO2, SERPINE1, OSM, SLCO1B3, HTR4,
NPPB, FMO3, ADGRE2, ITGB3, SLC26A2, PLG, GAD2, P2RY12, ITGB1, NTSR1, KEAP1, AKR1B1, GPX4, ALB, GAD1, ADAMTS13, VSNL1, ACE, HM13, CSNK1D, CD9, TGM2, RNASEH1, PTGIR, VIM,
MCCC2, SPHK1, GSK3B, GART, PRIMA1, AKR1C1, HPGD, RUNX1, SNCA, NPY2R, NRF1, STAT3, HTR2B, ITGB1BP1, F10, SLC28A1, CDA, F5, WRN, NUP62, ATP1B1, APP, NQO1, SYK, DCK,
CRHR1, CTTN, DLD, CSK, CYCS, BMPR2, ADRB2, BAG6, HCCS, NANOG, GLUD1, SGMS1, SUMO3, CASP14, SMUG1, DHDH, PCSK9, ORM1, ARG1, NCF1C, ACE2, TTR, GNRHR, TYMS, GSTO2,
GP1BA, VWF, EDC3, XDH, SLC31A1, EPHX2, SDSL, MORF4L1, CCS, TOR1A, THOC5, CD160, IFNL3, ALOX5, CRAT, GP6, TP53, SGMS2, CFTR
